Disease: X-linked hypophosphatemic rickets
Species: Rattus norvegicus
Database: Rat Genome Database disease ontology annotations
Description: A rickets that has material basis in X-linked mutations in the PHEX gene that lead to increased circulating levels of FGF-23, a phosphate-regulating hormone (phosphatonin), that leads to reduced renal phosphate reabsorption and consequently abnormal bone mineralization.
Identifier: DOID:0050445
Synonyms: FAMILIAL X-LINKED HYPOPHOSPHATEMIC VITAMIN D REFRACTORY RICKETS; XLH; XLHR; X-linked dominant hypophosphatemic rickets; X-linked hypophosphatemia; X-linked vitamin D resistant rickets
Parent terms: is a X-linked dominant disease; is a Familial Hypophosphatemic Rickets
Evidence codes: ISO sequence orthology; ISS sequence or structural similarity

Genes annotated directly (4):
- Bglap (bone gamma-carboxyglutamate protein): ISO PMID:22573557
- Clcn5 (Cl-/H+ antiporter 5): ISO from ClinVar PMID:10469281
- Fam20c (FAM20C, golgi associated secretory pathway kinase): ISO PMID:24710520
- Phex (phosphate regulating endopeptidase X-linked): ISO from OMIM; ISO from ClinVar PMID:10439971; ISO PMID:22573557; 4 more
